Organism: Nakaseomyces glabratus CBS 138
Source: Gene Ontology annotations
Aspect: cellular component
Evidence codes: IEA electronic annotation

Genes annotated directly (1):
- CAGL0M05621g: located in, IEA

GO term: trans-Golgi network membrane
The lipid bilayer surrounding any of the compartments that make up the trans-Golgi network.
Identifier: GO:0032588
Synonyms: trans Golgi network membrane
Parent terms: is a organelle membrane; part of trans-Golgi network
